Organism: Homo sapiens
Source: Alliance of Genome Resources disease annotations
Evidence codes: IAGP association of genotype and phenotype; IEA electronic annotation; IEP expression pattern; IMP mutant phenotype

Associated genes (10):
- SDHAF3 (succinate dehydrogenase complex assembly factor 3): implicated via orthology, IEA based on SDH7 (Sce)
- RET (ret proto-oncogene): marker via orthology, IEA based on Ret (Rno) | implicated, IAGP | implicated via orthology, IEA based on Ret (Mmu)
- SDHA (succinate dehydrogenase complex flavoprotein subunit A): implicated via orthology, IEA based on SDH1 (Sce)
- VHL (von Hippel-Lindau tumor suppressor): implicated, IAGP PMID:12500216; IAGP
- HSD17B10 (hydroxysteroid 17-beta dehydrogenase 10): implicated, IMP PMID:25879199
- L1CAM (L1 cell adhesion molecule): marker, IEP PMID:20937862
- CDKN1B (cyclin dependent kinase inhibitor 1B): implicated via orthology, IEA based on Cdkn1b (Rno)
- DMBT1 (deleted in malignant brain tumors 1): marker via orthology, IEA based on Dmbt1 (Rno)
- CHGA (chromogranin A): marker, IEP PMID:2189303
- SDHB (succinate dehydrogenase complex iron sulfur subunit B): implicated, IAGP PMID:11404820

Further genes annotated to more specific terms (6):
- DLST (dihydrolipoamide S-succinyltransferase)
- SDHAF2 (succinate dehydrogenase complex assembly factor 2)
- SDHC (succinate dehydrogenase complex subunit C)
- SDHD (succinate dehydrogenase complex subunit D)
- SLC25A11 (solute carrier family 25 member 11)
- VEGFA (vascular endothelial growth factor A)

Disease: pheochromocytoma
An endocrine organ benign neoplasm that arises within the adrenal medulla, releasing epinephrines and norepinephrines hormones that cause either episodic or persistent high blood pressure.
Identifier: DOID:0050771
Synonyms: phaeochromocytoma; pheochromocytomas
Parent terms: is a endocrine organ benign neoplasm
Child terms with annotated genes: paraganglioma (10)
